Organism: Rattus norvegicus
Source: Rat Genome Database disease ontology annotations
Evidence codes: ISO sequence orthology

Genes annotated directly (1):
- Wdr45 (WD repeat domain 45): ISO from ClinVar PMID:23176820

Disease: CEREBRAL-CEREBELLAR-COLOBOMA SYNDROME, X-LINKED
Identifier: DOID:9005923
Synonyms: X-LINKED CEREBRAL-CEREBELLAR-COLOBOMA SYNDROME
Parent terms: is a X-linked monogenic disease; is a coloboma
